Disease: Flasher - visual manifestation
Species: Homo sapiens
Database: DisGeNET, all sources
UMLS: C1705500
Class: Sign or Symptom

Score 0.1 to 0.3 (6):
- GNA11 (G protein subunit alpha 11)
- GNAQ (G protein subunit alpha q)
- BAP1 (BRCA1 associated deubiquitinase 1)
- ARHGEF18 (Rho/Rac guanine nucleotide exchange factor 18)
- SF3B1 (splicing factor 3b subunit 1)
- CYSLTR2 (cysteinyl leukotriene receptor 2)
